Organism: Homo sapiens
Source: miEAA, miRTarBase mature

microRNAs (10):
hsa-let-7b-5p, hsa-let-7c-5p, hsa-let-7e-5p, hsa-let-7f-5p, hsa-miR-17-5p, hsa-miR-196a-5p, hsa-miR-296-3p, hsa-miR-320a-3p, hsa-miR-455-3p, hsa-miR-652-3p

microRNA set: ND4
